Organism: Candidozyma auris
Source: Gene Ontology annotations
Aspect: biological process
Evidence codes: IEA electronic annotation

Genes annotated directly (1):
- B9J08_005368: acts upstream of or within, IEA

GO term: protein aggregate center assembly
The reversible aggregation of misfolded proteins and chaperones, formed to shield thermosensitive proteins from degradation until conditions allow disaggregation and refolding.
Identifier: GO:0140454
Synonyms: protein aggregate center formation; protein aggregate centre assembly
Parent terms: is a cellular component assembly
